Single cell expression cluster 5: Pancreatic acinar cells - Pancreatic exocrine secretion
Homo sapiens, Human Protein Atlas

Genes (35):
- PNLIPRP1 (pancreatic lipase related protein 1)
- PRSS1 (serine protease 1)
- CPB1 (carboxypeptidase B1)
- CELA2B (chymotrypsin like elastase 2B)
- GP2 (glycoprotein 2)
- PNLIPRP2 (pancreatic lipase related protein 2 (gene/pseudogene))
- CUZD1 (CUB and zona pellucida like domains 1)
- NR5A2 (nuclear receptor subfamily 5 group A member 2)
- REG3A (regenerating family member 3 alpha)
- CPA2 (carboxypeptidase A2)
- CTRB1 (chymotrypsinogen B1)
- CTRC (chymotrypsin C)
- RBPJL (recombination signal binding protein for immunoglobulin kappa J region like)
- SPINK1 (serine peptidase inhibitor Kazal type 1)
- CEL (carboxyl ester lipase)
- PNLIP (pancreatic lipase)
- CELA2A (chymotrypsin like elastase 2A)
- REG3G (regenerating family member 3 gamma)
- BHLHA15 (basic helix-loop-helix family member a15)
- PLA2G1B (phospholipase A2 group IB)
- CTRB2 (chymotrypsinogen B2)
- PDIA2 (protein disulfide isomerase family A member 2)
- PTF1A (pancreas associated transcription factor 1a)
- SYCN (syncollin)
- KLK1 (kallikrein 1)
- AMY2B (amylase alpha 2B)
- CPA1 (carboxypeptidase A1)
- PRSS2 (serine protease 2)
- CELA3A (chymotrypsin like elastase 3A)
- CELA3B (chymotrypsin like elastase 3B)
- PRSS3 (serine protease 3)
- CLPS (colipase)
- REG1A (regenerating family member 1 alpha)
- AMY2A (amylase alpha 2A)
- REG1B (regenerating family member 1 beta)
